Cell type: Alveolar type II (ATII) cell, Lung
Species: Mus musculus
Database: CellMarker 2.0
Cell Ontology: CL:0002063
Papers: Progenitor potential of lung epithelial organoid cells in a transplantation model. Cell reports 2022 (PMID 35417699)
Tissue: Lung
Condition: normal

Marker genes (6):
- Adh6a (alcohol dehydrogenase 6A (class V)): experiment (PMID 35417699)
- Aldh1a3 (aldehyde dehydrogenase family 1, subfamily A3): experiment (PMID 35417699)
- Etv5 (ets variant 5): experiment (PMID 35417699)
- Lyz2 (lysozyme 2): experiment (PMID 35417699)
- Sftpb (surfactant associated protein B): experiment (PMID 35417699)
- Sftpc (surfactant associated protein C): reported as SPC; experiment (PMID 35417699)
